Organism: Mus musculus
Source: miEAA, NPInter mature

microRNAs (15):
mmu-miR-103-3p, mmu-miR-107-3p, mmu-miR-147-3p, mmu-miR-15a-3p, mmu-miR-15b-3p, mmu-miR-16-1-3p, mmu-miR-181a-5p, mmu-miR-181c-5p, mmu-miR-1894-3p, mmu-miR-1907, mmu-miR-195a-5p, mmu-miR-1966-5p, mmu-miR-218-2-3p, mmu-miR-322-3p, mmu-miR-497a-5p

microRNA set: Hus1
